GO0050916 sensory perception of sweet taste
Homo sapiens, miEAA, miRWalk GO mature

microRNAs (5):
- hsa-miR-23b-3p
- hsa-miR-1226-3p
- hsa-miR-92a-3p
- hsa-miR-96-5p
- hsa-miR-877-3p
